Transcription factor: ZFP64 (ZFP64 zinc finger protein)
Species: Homo sapiens
Database: ChEA3 tissue library, cervix
Content: genes co-expressed with the factor in samples of this tissue

Co-expressed genes (300):
B4GALNT1 HOXC8 MAP6D1 LSM14B HBQ1 SCAMP5 FOXO3B LMNB2 RPE65 MYT1 SCGB3A2 SAE1 RAB6B BCORL1 NUP62 ZNF473 NKX2-5 ATP1A3 LMNB1 CNOT3 VAX1 PHLPP1 XXBAC-BPG32J3.22 SRXN1 NCOA6
PEDS1 LARP1 ACTL6B GLDC CNN2 MAP3K14 FECH PRR36 TCF15 SLC8A2 GSK3A INA CAMKV NF1P10 ZNF280A RP11-436H11.1 SYN1 PRXL2B PLAGL2 ACOT7 PALM3 SRF CERS1 ZNF142 NUCLEOLIN
DLL3 LIN28B AC145212.2 CES5AP1 TMEM88 CYP26A1 OTOL1 RNASEH1P1 USP44 IGLON5 KAAG1 DDX11L2 GJA3 BEND4 PHF21B AC243734.1 DCDC2 NF1P8 MAGEA4 DLGAP3 TMEM179 HES6 NALF2 CDIP1 KISS1R
SNCB AC133551.1 CACNA2D2 HMGB3P18 PPP5C HMX1 GTSE1 KLHDC8A HNRNPUL1 C2orf72 CUX2 KIF1A CCDC63 HMOX1 SEMA3D RNF220 HOXD1 DASS-161H22.6 SOX2 GBX2 MED15P8 BAZ1B ALDH4A1 TP53TG3C DBNDD2
RP1-186E20.1 PPP2R1A FAM169A TP53TG3F CBLN1 GRID2 ZNF488 PPM1E GDF1 GID8 PARP1 GATAD2A NLRP4 NAT14 PEG10 PRRT4 TTBK1 RP11-262H14.5 MKI67 KIF5A RP11-364B14.3 ADGRG6 MRPS36P5 TBC1D3P1 TUBB4A
CAB39P1 CFAP77 RP11-510P12.1 POM121L2 NF1P7 DNAJB1 CLDN6 GATA4 TXNL4A RP11-129H15.1 RGS4 TMPRSS6 KLF13 RAB39B ENTREP2 MMRN1 TNPO3 HCRTR2 XPO6 TINAG SAP130 OR8A1 NKAIN1 OLIG2 LINGO1
TLCD3A FAM222B RP11-261B23.1 CASC3 AC092013.1 CCT7P2 RBPMS2 PAX3 PIANP KRT86 LRRK1 RCC2 CA8 NCAPG2 NPPC GPRIN1 MKNK2P1 DRD5P2 NR5A2 DHX33 TP53TG3GP SLC41A1 CMTM1 MAGEA5P RP11-763B22.7
RP11-404K5.1 DMAC2 YTHDF1 HOXB9 RP5-961K14.1 TRIML1 PROSER1 NKAIN1P1 PAX2 CTD-2319I12.9 HTR6 ACTG1 GABRD PNMA2 ARHGAP35 WDR5 SYT3 CLUHP4 RP11-15H7.2 CH507-9B2.5 PARD6A GS1-600G8.4 HSPA1B LRRC53 MFN2
CITED1 FAR2P4 ZNF705G SP3P SUMO1P1 NEFH SCG2 AC104073.1 FNDC8 AP2B1 ZNF746 DRD5 RP11-191H23.1 CRMP1 ZNF705D CH17-13I23.1 TOX MAGEC1 KIF5C TSEN34 CT476828.21 CT476828.5 GCC1 HNRNPAB CCM2
TAF4 RP13-279N23.2 ACTG1P22 C2orf69P1 MTMR12 MAP7D2 BCL2L12 NELFCD RP11-47A17.2 RP11-240B13.2 CARD18 SNAP47 CDRT15P10 GPC3 NOP9 SMG7 COL26A1 ATXN3L ZNF48 MYO1C GPR3 GEMIN4 ID3 CITED2 DIRAS1
DEFB134 TPGS2 SEC14L1P1 ZNF705CP SLC25A15 ZNF664 SOX8 SPRY1 ADGRB1 CDKN2A CHRNA4 LHX2 PPP2R5D SPMIP2 SOCS7 RP11-165D20.1 SUPT16H MGAT5 POLR1G CCDC97 POM121 IGF2BP3 RPRD2 SIX1 HNRNPUL2-BSCL2
LDHBP3 U2AF2 RP5-1033K19.2 RP11-524C21.1 KB-1269D1.8 MIS18A RP11-81H14.4 ATIC TUBB2B ZNF609 LARGE2 GNAT3 PPP1R1A KBTBD4 UCK2 PPP2R2C THAP4 GIT1 RP11-536C10.17 DPP3P2 HIRA RUVBL2 SMARCC1 RNASEH1P2 PSME3
